GO term: calcium ion sequestering activity
Species: Homo sapiens
Database: Gene Ontology annotations
Description: Binding to a calcium ion to prevent it from interacting with other partners or to inhibit its localization to the area of the cell or complex where it is active.
Identifier: GO:0140314
Parent terms: is a metal ion sequestering activity
Aspect: molecular function
Evidence codes: IBA biological aspect of ancestor; IDA direct assay; IEA electronic annotation; IMP mutant phenotype

Genes annotated directly (3):
- CASQ1 (calsequestrin 1): enables, IBA
- HRC (histidine rich calcium binding protein): enables, IEA
- CASQ2 (calsequestrin 2): enables, IMP (occurs in sarcoplasmic reticulum; occurs in cardiac muscle cell) PMID:16908766; IDA PMID:21416293; IBA; IEA
